PMC1756898__F1
Homo sapiens, Harmonizome dataset PFOCR Pathway Figure Associations 2023

Unraveling the Genetics of Human Obesity (Pathway Figure Optical Character Recognition, )

Study: PMC1756898
Link: https://pfocr.wikipathways.org/figures/PMC1756898__F1.html
Set type: pathway

Genes (7):
- GHR (growth hormone receptor)
- LEPR (leptin receptor)
- BDNF (brain derived neurotrophic factor)
- AGRP (agouti related neuropeptide)
- NPY (neuropeptide Y)
- POMC (proopiomelanocortin)
- MC4R (melanocortin 4 receptor)
